Organism: Homo sapiens
Source: Human Reference Atlas ASCT+B tables
Organ: pancreas

Gene markers (1):
ITGAX

Cell type: Dendritic cell, pancreas
Located in: Exocrine pancreas; Islet of Langerhans
